REST (RE1 silencing transcription factor)
Homo sapiens, ChEA3 tissue library, prostate

Content: genes co-expressed with the factor in samples of this tissue

Co-expressed genes (300):
SBNO1, ZNF654, APC, ZNF148, PBRM1, LARP1B, GSK3B, PANK3, RBAK, FRS2, TOPORS, DNAJC13, ZBTB11, MED13, SLAIN2, PIK3C2A, ZNF134, USP37, BCLAF1, RAB22A, AP1G1, ZNF41, EXPH5, FNIP1, DCUN1D1,
ANKRD17, METTL14, TRIP11, MOB1B, PGGT1B, ASXL2, BLTP3B, ZFP28, LCORL, KLHL11, AHCTF1, RFX7, ZNF518B, PAK2, RLIM, KLHL8, SMARCAD1, ZNF800, ZNF286A, APPL1, ARID2, CHM, ROCK2, CEP97, UBR1,
CCDC186, KIAA1143, FBXO30, KPNA4, BRCC3, PRR14L, USP47, SEC24B, ZNF280C, LIN7C, CDC40, EEA1, ZBTB21, KIF2A, BMPR2, CDC42BPA, ZNF28, XRN1, ZNF398, NUFIP2, CNOT4, TMEM33, ZNF260, NEK4, IBTK,
AQR, RBM41, RO60, PPIL4, KIAA0232, MED1, VCPIP1, UFL1, ARFGEF1, UBE4A, BDP1, PDZD8, LATS1, ZNF254, CHIC1, TMF1, PRKCI, SYNJ1, ZNF184, MTX3, GPATCH2, USP9X, HELZ, KIF5B, EPM2AIP1,
USO1, CLOCK, RAPGEF6, BMP2K, KRR1, SMCHD1, ZHX1, SENP5, WASHC4, ZNF721, ACTR8, JMY, ASCC3, TGS1, LARP4, WDR36, GUF1, RMND5A, KIF21A, ZNF451, IFNAR1, NRIP1, UBE3A, PURB, SLK,
FAM169A, DDX6, SRFBP1, CNOT1, SELENOI, SENP1, FKTN, AFF4, ZDBF2, RBM27, SCAF11, DNAJB14, GIGYF2, SOCS6, GALNT4, CSNK1G3, FYTTD1, PCM1, PALS1, ARL13B, MAPK1IP1L, TAX1BP1, VPS37A, DCUN1D4, FRYL,
UTP15, USP16, MYO5A, MIER3, ZNF484, WNK3, RPAP3, NFXL1, CRYBG3, UBXN2B, KIDINS220, MMAA, USP46, DDX52, CDC42SE2, SLC30A9, CREB1, AASDH, KLHL15, WAC, FZD3, WDR44, PTPN11, NSUN3, RABEP1,
SHOC2, CCNT1, SMC5, KIF3A, RIF1, ERCC6L2, SLX4IP, MPHOSPH10, MTRNR2L12, DNAJC21, APOOL, AGGF1, TRIM24, RBPJ, CD2AP, TPR, CDV3, VPS4B, SEPTIN11, POLK, POLR3B, USF3, C21orf91, PRP4K, EXOC8,
NSD1, TOR1AIP2, SCAF8, CPEB4, MSL2, ATMIN, WAPL, GNPDA2, TMEM41B, ZNF92, ZNF81, NAA15, RAB21, CEP350, ZBTB34, ZBTB41, INTS2, MAP3K2, PLEKHA8, WASL, SPAST, ERBIN, FAM13B, PHLPP2, MARVELD2,
UTP14C, DYRK1A, AKAP11, USP45, FNDC3A, BAG4, LNPK, RPGRIP1L, ZDHHC2, ZNF507, NPAT, UTP20, DIP2B, SLC41A2, MTRF1L, ARPP19, LACTB, BROX, SEC24A, HOMER1, RAB33B, VEZT, BRWD1, ZNF510, LIN54,
TRPM7, DENND1B, SPTLC2, PDS5A, BRAP, CARMIL1, SOCS4, ZNF107, ZNF678, ZNF805, CAMSAP2, NAA25, ZFYVE16, HEATR1, USP38, XIAP, CDC73, TBK1, MED14, PPP2R3A, CUL3, CEP295, ZNF595, SP4, LCOR,
OSBPL8, CWC22, CEP63, LMBR1, ZNF93, UTP3, NIPBL, SCYL2, ZNF24, FOXN2, PIK3CA, MTRNR2L8, SDAD1, ZNF468, SNTB2, SETX, GSPT1, DENND4C, RBM12, SLC30A6, PAPOLA, NFAT5, ATP11B, ZNF658, FMR1
